# ZNF93 (zinc finger protein 93)

Organism: Homo sapiens
Source: ChEA3 tissue library, skin
Content: genes co-expressed with the factor in samples of this tissue

Co-expressed genes (300):
NANOG, ZNF724, CECR2, SALL4, LIN28A, ZNF730, RP5-1155K23.4, TRIM71, LIN28B, USP44, NR6A1, TET1, ACVR2B, NMRK2, L1TD1, VASH2, BNIP3P9, DNMT3B, WNK3, ANKRD18CP, GRID2, TUNAR, ZFP42, BEND4, FAM124A,
CRIPTO, AC124312.1, CRIP3, PIPOX, NLN, ADD2, ADCY2, CRYGEP, SELENOV, IGF2BP1, JADE1, SEPHS1, STRBP, ZNF714, ZNF850, GABRB3, UNC5D, MIS18BP1, PCYT1B, MSH2, ZNF90, JAKMIP2, DGKK, CTD-2561J22.2, ARID3B,
SNRPN, CAMKV, ATCAY, PRSS45P, KLKB1, VRTN, PRDM14, RIMS4, TEX15, SCG3, PCDH11X, IGSF21, PRM1, TERF1, JPH3, CNTNAP2, ZNF525, NKAIN1, FZD5, JARID2, ZNF732, TAFA4, AASS, BUB1B, PSIP1,
PIM2, SYT1, POLR3G, PHC1, CACNA1I, NANOGP8, MDN1, LARP7, PROKR1, DPPA4, IL17RD, ZSCAN2, AKIRIN1, HELLS, ZNF462, APELA, DPPA2, GALNT17, DLGAP5, PLEKHG4B, RPL39L, OTX2, SALL2, KIF1A, UNC13A,
BNIP3P22, SCAMP5, WDHD1, KIF5C, SYT6, ZDHHC22, ZNF121, GABRA5, ZIC3, IGF2BP3, SINHCAF, KLHDC7A, LA16C-349E11.1, ZDHHC19, UGP2, XRCC5, RP11-520B13.8, RP11-524C21.1, ZNF589, RP11-397K18.1, SEMA6A, ABHD12B, ZIC5, RP11-554D14.2, NAP1L3,
PHC1P1, ZNF92, KCNG3, KNOP1, PIF1, H1-6, RP11-277E18.2, CALB1, SCN4A, RCOR2, MSH6, ZNF678, LCK, RIMS3, LL0XNC01-16G2.1, KLHL23, ZNF551, RIMKLA, RAB17, FAM169A, CD200, MYCLP1, ZNF695, NDUFB8P1, USP28,
ABCB10P1, MSANTD3-TMEFF1, RP11-255A11.4, LRRC3B, RP11-168P6.2, MED12L, PDZD4, TMEM178B, TRIM24, RP11-216F5.1, ZSCAN10, FGFR4, N4BP2, RP1-302G2.5, CNMD, VWDE, TMEM132B, PODXL, TUBB2B, ANOS1, GALNT8, CALN1, YBX2, H2BC14, CENPVL1,
RP11-141O19.1, RASL11B, C13orf42, H2BC9, AC027612.4, GRPR, RAB3C, USP9X, KIF21B, GDF3, N4BP3, ZNF253, ADGRV1, QTRT1P1, RP11-240B13.2, H1-3, CBX5, SLC7A3, UGT3A1, ZNF85, PHF21B, SET, PDE9A, CALCR, CHST4,
MTND2P14, ZMAT4, JMJD1C, LHFPL4, IGSF1, RAB39A, CRYGB, SYT4, ZNF826P, ZNF483, BUB1, NLGN4X, SLC2A3, OGDHL, HLA-DPB2, ADAMTS20, KIRREL2, HCN4, CBX2, B3GALT1, ZNF532, H2BC6, BNIP3P17, ST6GAL2, ZNF738,
MUPP, DRD3, SUPT20HL2, G3BP1, LIG3, RP11-114H24.2, RAB11FIP4, FAM220CP, FREM2, RP11-427P5.2, CDCA7L, ALPK3, ZBTB3, RP11-420K14.3, FAM131B, ELAVL2, NASP, TSSC2, GULP1, SYT13, GSTCD, PIWIL2, GFPT2, PROM1, ZNF626,
ZNF398, ZNF43, CCDC92B, DNA2, DCP2, JPH4, GOLGA6D, DPEP3, CGNL1, MTCO3P35, NUP155, GLDC, RAB15, ZNF788P, SEC14L5, MTF2, ZIC2, CBS, ACTN3, OR3A2, KDM6A, PGM2L1, ZMYM3, RTKN2, NNAT,
ZNF813, ANKRD24, CRMP1, LRFN2, NFE2L3, PAK1, ORC1, MSX2P1, SMARCA5, FANCD2, HLA-DPA3, TCL1B, CD24, PTPRG, DPYSL3, GCNT2, H2BC10, PCDHA11, HIP1, GPR63, ZMYM4, KLHL7, TBX22, GHRHR, H1-5
